ABC-1
Homo sapiens, Harmonizome dataset Sanger Dependency Map Cancer Cell Line Proteomics

Link: https://cellmodelpassports.sanger.ac.uk/passports/SIDM00494
Set type: cell line
Association: gene-cell line associations by differential expression of genes across cell lines
Measurement: protein expression by mass spectrometry

Higher abundance (99):
AGRN, AKR1B1, ALDH5A1, AP1B1, AP1G2, APLP2, ARL6IP6, ATRN, BID, BRCC3, CCDC126, CCDC167, CCNYL1, CDKN2AIP, CERCAM, CLIC3, CLU, CNPY2, COL1A2, CROCC, CYB5R1, CYBRD1, DAG1, DDRGK1, DNAJB11,
DNAJB12, DNAJB14, EEA1, EPN2, EPN3, ERP29, FDFT1, FDX1, FMR1, FNBP1, FOXRED1, FSTL1, GFM1, GLT8D1, GNAQ, GOLGA2, GOLIM4, GOLPH3, GSE1, HSP90B1, ICAM1, IGF2, IGF2BP3, JCAD, KRT16,
LAMA5, LEMD3, LIMA1, LPCAT1, LRPAP1, LSS, MED28, MGAT3, MLF2, MRPL40, MYH14, MYO1F, NECAP1, OBSL1, P4HTM, PARD6B, PCF11, PDIA6, PEX13, PGRMC2, PHIP, PLCH1, PNKD, POLR3A, PPIL2,
RABGAP1L, REEP5, RPGRIP1L, RWDD1, SDF2L1, SDHA, SEC62, SLC1A3, SLC1A5, SLIRP, SMYD5, SORT1, SPTBN2, SRPRB, SUMF1, SYNE2, TADA1, TMEM109, TMEM205, TMEM230, TMEM41B, TMTC3, TSC2, YLPM1

Lower abundance (99):
RNF214, ABAT, GNG4, LENG9, CCDC50, HLA-A, TRPC3, TK2, CDCA7, ZC3HAV1, TUBA4A, GALE, RRN3, SP100, ABCF2, TCF25, UBA6, SSBP3, TTLL12, FBXO28, LOC102723922, GNB1, NLE1, VPS36, SSX8P,
C9orf78, NOL11, CENPP, RTCA, DIP2B, EFHD2, NT5DC1, ABCC1, RFK, CASP8AP2, TFAP4, KCP, PEX19, MAN1A1, TRIOBP, TOMM70, PUS1, MGST2, GSPT2, PLAA, COMMD9, ACAA1, ACSF3, STRN4, DHRS4,
TRIM4, ZNF800, RYR1, HDAC7, CAT, NISCH, AGPS, NRBF2, EHBP1L1, ECI2, GOSR1, C12orf43, BIRC6, JUN, USP11, RPP30, OSGEPL1, ELMO2, THUMPD1, KPNA6, GOLGA1, SENP3, SCP2, RWDD4, SKIC3,
TRAF2, IWS1, INA, MAFF, FANCD2, TFB1M, UBL7, CTPS2, TMSB10, UBE2V2, SAMM50, PSME4, HLA-F, SURF4, SERPINB8, OGFR, PLEKHM1, CDC23, MT-ATP6, CASC3, HSPA6, OSBPL9, MARCKSL1, MPST
